Relations of Homo sapiens RNF111 in curated interaction databases, through Pathway Commons

RNF111 interacts with ACTN3 (BioGRID) [PMID 25416956]; ADD3 (IntAct/BioGRID) [PMID 28514442]; ALOXE3 (BioGRID) [PMID 33961781]; ANAPC11 (IntAct/BioGRID) [PMID 22493164]; AP2M1 (BioGRID) [PMID 32296183]; APOE (IntAct) [PMID 32814053]; APP (IntAct) [PMID 32814053]; ATXN1 (IntAct) [PMID 32814053]; ATXN3 (IntAct) [PMID 32814053]; AXIN1 (IntAct/BioGRID/HPRD) [PMID 16601693, 26871637]; AXIN2 (BioGRID/HPRD) [PMID 16601693, 24584437]; BCR (BioGRID) [PMID 36736316]; BRD2 (BioGRID) [PMID 36736316]; CDK12 (BioGRID) [PMID 36736316]; CFAP298 (IntAct/BioGRID) [PMID 28514442]; CFAP418 (IntAct) [PMID 36233334]; CGGBP1 (IntAct/BioGRID) [PMID 28514442]; CREB1 (IntAct/BioGRID) [PMID 20936779]; CREBBP (BioGRID) [PMID 28680062]; CSNK2A1 (IntAct/BioGRID) [PMID 21516116, 25416956, 29892012, 32707033, 33961781, 36736316]; CSNK2A2 (IntAct/BioGRID) [PMID 23455922, 26186194, 28514442, 33961781, 36736316]; CSNK2A3 (BioGRID) [PMID 36736316]; CSNK2B (BioGRID) [PMID 33961781, 35271311]; CT45A5 (BioGRID) [PMID 33961781]; CTBP1 (BioGRID) [PMID 24722188].
RNF111 interacts with DCUN1D5 (IntAct/BioGRID) [PMID 28514442]; DTX3L (IntAct/BioGRID) [PMID 22493164]; EDARADD (IntAct/BioGRID) [PMID 25416956]; ELAVL4 (IntAct) [PMID 32814053]; ENTREP3 (IntAct/BioGRID) [PMID 28514442]; ERG (IntAct) [PMID 35914814]; ESRP1 (BioGRID) [PMID 26522722]; ESRP2 (BioGRID) [PMID 26522722]; FBLN5 (BioGRID) [PMID 33961781]; FHIP2A (IntAct) [PMID 34882091]; FHL2 (BioGRID) [PMID 23212909]; GNAQ (IntAct/BioGRID) [PMID 28514442]; HAL (BioGRID) [PMID 33961781]; HSP90AA1 (BioGRID) [PMID 22939624]; HSP90AB1 (IntAct) [PMID 22939624]; HTT (IntAct) [PMID 32814053]; KHDRBS1 (IntAct) [PMID 31413325]; KRTAP1-1 (BioGRID) [PMID 32296183]; KRTAP15-1 (BioGRID) [PMID 33961781]; KRTAP5-9 (IntAct/BioGRID) [PMID 21516116, 25416956, 31515488, 32296183]; LCE4A (IntAct/BioGRID) [PMID 25416956]; LRSAM1 (IntAct/BioGRID) [PMID 22493164]; MARCHF7 (IntAct/BioGRID) [PMID 22493164]; MDFI (BioGRID) [PMID 32296183]; MVP (BioGRID) [PMID 24722188].
RNF111 interacts with NBPF19 (BioGRID) [PMID 32296183]; NDRG1 (IntAct) [PMID 32814053]; NFE2L2 (BioGRID) [PMID 29597191]; NOTCH2NLA (BioGRID) [PMID 32296183]; NR4A1 (BioGRID) [PMID 24584437]; NRSN1 (BioGRID) [PMID 33961781]; OPTN (IntAct) [PMID 32814053]; PARK7 (IntAct) [PMID 32814053]; PAX6 (BioGRID) [PMID 32296183]; PHF7 (IntAct/BioGRID) [PMID 22493164]; PML (IntAct/BioGRID) [PMID 22493164, 23530056]; PRKN (IntAct) [PMID 32814053]; PSEN1 (IntAct) [PMID 32814053]; PSME3 (BioGRID) [PMID 32296183]; PTPN3 (BioGRID) [PMID 32296183]; RB1CC1 (BioGRID) [PMID 21795712]; RBM27 (IntAct/BioGRID) [PMID 28514442]; RNF4 (BioGRID) [PMID 29180619]; SDCBP2 (BioGRID) [PMID 32296183]; SETD7 (BioGRID) [PMID 27292644]; SKI (BioGRID) [PMID 17510063, 18451154, 23530056]; SKIL (BioGRID) [PMID 17510063, 17591695, 23530056]; SMAD2 (BioGRID) [PMID 17510063, 17591695, 18451154, 23530056]; SMAD3 (BioGRID/HPRD) [PMID 14657019, 16601693, 17591695, 18451154, 18950738, 23530056]; SMAD6 (BioGRID/HPRD) [PMID 14657019].
RNF111 interacts with SMAD7 (BioGRID/HPRD) [PMID 14657019, 16601693, 17510063, 23530056, 27292644, 35484112]; SMURF2 (BIND/IntAct/BioGRID/HPRD) [PMID 15231748]; SNCA (IntAct) [PMID 32814053]; SOD1 (IntAct) [PMID 32814053]; SPAST (IntAct/BioGRID) [PMID 28514442]; SUGP1 (IntAct/BioGRID) [PMID 28514442]; SUMO1 (BioGRID) [PMID 23086935, 23530056, 31417085]; SUMO2 (BioGRID) [PMID 23086935, 23530056, 23751493]; SUMO3 (BioGRID) [PMID 23530056]; TDP1 (IntAct) [PMID 32814053]; TGFBR1 (HPRD) [PMID 16601693]; TPX2 (IntAct/BioGRID) [PMID 28514442]; TRAF5 (IntAct/BioGRID) [PMID 22493164]; TRIM21 (IntAct/BioGRID) [PMID 22493164]; TRIM8 (IntAct/BioGRID) [PMID 22493164]; TSG101 (IntAct/BioGRID) [PMID 19549727]; TSPYL1 (BioGRID) [PMID 32296183]; TTC9C (IntAct/BioGRID) [PMID 28514442]; UBA1 (IntAct) [PMID 25260751]; UBC (BioGRID) [PMID 26656854]; UBE2D1 (IntAct/BioGRID) [PMID 19549727, 19690564, 25416956]; UBE2D2 (IntAct/BioGRID) [PMID 19549727, 19690564, 23530056, 26656854, 28647409, 36142504]; UBE2D3 (IntAct/BioGRID) [PMID 19549727, 19690564, 23530056, 25416956]; UBE2D4 (IntAct/BioGRID) [PMID 19549727, 19690564]; UBE2E1 (IntAct/BioGRID) [PMID 19549727, 19690564].
RNF111 interacts with UBE2E2 (IntAct/BioGRID) [PMID 19549727]; UBE2E3 (IntAct/BioGRID) [PMID 19549727, 19690564]; UBE2G2 (IntAct/BioGRID) [PMID 19690564]; UBE2I (IntAct/BioGRID) [PMID 19549727, 20936779, 25416956]; UBE2K (IntAct/BioGRID) [PMID 19549727, 32814053]; UBE2M (IntAct/BioGRID) [PMID 19549727]; UBE2N (IntAct/BioGRID) [PMID 23751493, 25260751, 26656854, 36142504]; UBE2Q2 (IntAct/BioGRID) [PMID 19549727]; UBE2V1 (IntAct/BioGRID) [PMID 19549727, 25260751]; UBE2V2 (BioGRID) [PMID 36142504]; UBE2W (IntAct/BioGRID) [PMID 19549727, 19690564]; UBXN7 (IntAct/BioGRID) [PMID 28514442, 33961781]; VAPB (BioGRID) [PMID 32296183]; VIRMA (BioGRID) [PMID 29507755]; XPC (BioGRID) [PMID 23751493].